Organism: Homo sapiens
Source: Gene Ontology annotations
Aspect: biological process
Evidence codes: IEA electronic annotation; IMP mutant phenotype

Genes annotated directly (4):
- BTK (Bruton tyrosine kinase): involved in, IEA
- LYN (LYN proto-oncogene, Src family tyrosine kinase): involved in, IEA
- SLC18A2 (solute carrier family 18 member A2): involved in, IEA
- SNAP23 (synaptosome associated protein 23): involved in, IMP PMID:18253931

GO term: histamine secretion by mast cell
The regulated release of histamine by a mast cell or group of mast cells.
Identifier: GO:0002553
Parent terms: is a histamine secretion involved in inflammatory response; is a establishment of localization in cell; is a exocytic process; part of mast cell degranulation
